Gene list: peptide biosynthetic process
Species: Homo sapiens
Database: Harmonizome dataset GO Biological Process Annotations 2015
Description: The chemical reactions and pathways resulting in the formation of peptides, compounds of 2 or more (but usually less than 100) amino acids where the alpha carboxyl group of one is bound to the alpha amino group of another. This may include the translation of a precursor protein and its subsequent processing into a functional peptide. (Gene Ontology, GO_0043043)
Link: http://amigo.geneontology.org/amigo/term/GO:0043043
Set type: biological process

Genes (21):
- MMP7 (matrix metallopeptidase 7)
- FURIN (furin, paired basic amino acid cleaving enzyme)
- CNDP2 (carnosine dipeptidase 2)
- MGST2 (microsomal glutathione S-transferase 2)
- GGCT (gamma-glutamylcyclotransferase)
- GSS (glutathione synthetase)
- PCSK1 (proprotein convertase subtilisin/kexin type 1)
- MRPS26 (mitochondrial ribosomal protein S26)
- DMD (dystrophin)
- GGT6 (gamma-glutamyltransferase 6)
- CARNS1 (carnosine synthase 1)
- GGT7 (gamma-glutamyltransferase 7)
- PCSK5 (proprotein convertase subtilisin/kexin type 5)
- GCLC (glutamate-cysteine ligase catalytic subunit)
- BDH2 (3-hydroxybutyrate dehydrogenase 2)
- GGT1 (gamma-glutamyltransferase 1)
- OPLAH (5-oxoprolinase, ATP-hydrolysing)
- GCLM (glutamate-cysteine ligase modifier subunit)
- PNKD (PNKD metallo-beta-lactamase domain containing)
- HAGH (hydroxyacylglutathione hydrolase)
- GGT5 (gamma-glutamyltransferase 5)
